# paramyotonia congenita of Von Eulenburg

Organism: Homo sapiens
Source: GenCC gene-disease validity submissions

Genes (1):
- SCN4A (sodium voltage-gated channel alpha subunit 4): strong (autosomal dominant, Genomics England PanelApp); strong (autosomal dominant, Labcorp Genetics (formerly Invitae)) PMID:1338909 PMID:17898326; definitive (autosomal dominant, Laboratory for Molecular Medicine); supportive (autosomal dominant, Orphanet) PMID:10369308; 1 more

Identifier: MONDO:0008195
